Organism: Homo sapiens
Source: Orphanet rare diseases and associated genes

Associated genes (1):
- NFIX (nuclear factor I X): disease-causing germline mutation(s), PMID:20673863

Disease: Marshall-Smith syndrome
A rare genetic multiple congenital anomalies syndrome characterized by abnormal bone maturation with skeletal anomalies, airway obstructions, failure to thrive, developmental delay, moderate to severe intellectual disability and characteristic facial features with macrocephaly, prominent forehead, shallow orbits, proptosis and blue sclerae.
Identifier: ORPHA:561
Parent terms: is a Overgrowth or tall stature syndrome with skeletal involvement; is a Overgrowth syndrome; is a Multiple congenital anomalies/dysmorphic syndrome-intellectual disability; is a Genetic multiple congenital anomalies/dysmorphic syndrome-intellectual disability
